Disease: Mammary Neoplasms, Human
Species: Homo sapiens
Database: DisGeNET, all sources
UMLS: C1257931
Class: Neoplastic Process

Score 0.3 or more (525):
MMP1, TP53, ZNF366, CSF1, NAT2, ABL1, ACHE, ACTA2, ACVR1, ADAM10, ADAR, PARP1, AFP, JAG1, AHR, AKT1, AKT2, ALDOA, ALK, NUDT2, BIRC2, BIRC5, APRT, AR, ARAF,
AREG, ARF1, ARHGDIA, ATM, ATP7B, BAG1, BARD1, BAX, BCHE, CCND1, BCL2, BCL2A1, BMP2, BMP4, BMPR2, BRCA1, BRCA2, C1QBP, CASP7, CASP8, CAT, CAV1, CCNE1, CCNH, CD40,
CD74, CDA, CDH1, CDH2, CDH5, CDKN1B, CDKN2A, CENPF, CFL1, CHEK1, CLIC1, CNR2, COL7A1, COMT, CLDN4, CPT1A, CRHR1, CSF1R, CSF2, CSF3, CST6, CTNNB1, CYP1A1, CYP1B1, CYP2D6,
CYP3A4, CYP17A1, CYP19A1, CYP24A1, DDIT3, DES, DHFR, NQO1, DIO3, DNMT1, DNMT3A, DNMT3B, DPYD, DSC3, E2F1, LPAR1, EDNRB, EEF1B2, EEF2, EFNA1, EGF, EGFR, ELK3, ENO1, EP300,
EPHB4, EPOR, NR2F6, ERBB2, ERBB3, FBL, ESR1, ESR2, ESRRA, ETS2, ETV4, MECOM, EZH2, F3, FABP7, FASN, EFEMP1, FGF3, FGF4, FGF10, FGFR1, FGFR2, FHL2, FOXM1, FLNA,
FLT1, FN1, FOS, MTOR, GDF10, GJA1, GNAI2, GPI, GPER1, GPX1, GPX2, GPX4, GRB7, GRIK2, CXCL2, CXCL3, GSTP1, GUCY1A2, GZMB, H1-2, H2AX, HADHB, NRG1, HHEX, HIC1,
HIF1A, HMMR, HMOX1, FOXA1, HNRNPK, HNRNPL, HOXB9, HOXD11, HP, HRAS, HRG, HES1, HSPA1B, HSP90AA1, IBSP, IFNB1, IFNG, IGBP1, IGF1, IGF1R, IGFBP5, IGFBP7, IL1B, IL6, CXCL8,
IL10, IDO1, EIF6, JAG2, JUN, KCNH1, KDR, KIT, KRAS, KRT5, KRT8, KRT14, KRT18, STMN1, LDHB, LEP, LEPR, LLGL2, LLGL1, LOXL2, LSP1, MAL, MAN2C1, MDM2, MDM4,
MEIS1, MAP3K1, MFGE8, MIF, CXCL9, MKI67, MME, MMP2, MMP3, MMP9, MMP14, ABCC1, MST1, MT3, MTHFR, MTR, MYH9, PPP1R12B, NDUFS3, NFKBIA, NMBR, NQO2, NOS2, NOS3, NOTCH1,
NOTCH2, NOTCH3, NOTCH4, NRCAM, YBX1, ROR1, SLC67A1, PAEP, SERPINB2, PAK1, PDE2A, PDGFA, PDPK1, PDZK1, PGR, ABCB1, PHB1, SERPINB5, PIK3CA, PIM1, PIN1, PLA2G4A, MAP2K7, KLK10, PTEN,
PTGS1, PTGS2, PTHLH, PTPRD, NECTIN2, RAD51, RAD51C, RAD51B, RAF1, RARA, RARB, RB1, RBM3, RECQL, RELA, RGS2, RPL23A, RPL31, RPLP2, RPS4X, RPS6, RPS6KB2, RPS7, RPS8, RRAD,
RXRB, CCL20, CXCL12, SFRP1, SFRP2, SFRP5, SHMT1, SIM1, SLC2A1, SLC2A2, SLC2A5, SLC5A5, SNAI2, SNAI1, SNCG, SOD2, SPP1, SRC, SREBF2, STAT3, STAT5A, AURKA, SULT1A1, TBX3, ZEB1,
TERT, TFAP2A, NR2F1, TFRC, TGM2, THBS1, ICAM5, TLE3, TNF, TOP2A, TP53BP1, TP53BP2, TP73, TXN, TYMS, UPK1B, UMPS, VDR, VEGFB, VEGFC, VIM, NSD2, WNT10B, WT1, XRCC2,
XRCC3, DAP3, CXCR4, DEK, TFPI2, CUL5, KMT2D, NCOA3, NRIP1, BAP1, H2BC4, BCAR3, RAD54L, PPM1D, ELP1, STC2, NCOA1, TNFSF10, PER3, SYNJ2, EIF2S2, ARTN, PRC1, CLDN1, SLC16A3,
SLC28A1, EXO1, REPS2, ABCG2, THEMIS2, ADAMTS1, H6PD, APOBEC3B, AKAP12, NCOR1, TCL1B, ZNF432, STARD8, MRPL19, RB1CC1, ZEB2, ZC3H11A, LRRC37A, MED12, TANK, HNRNPR, APC2, TNIP1, TUBB3, NDRG1,
YAP1, GPNMB, FST, HOXB13, NCOA2, UBD, LAMTOR5, AGR2, SLCO1B1, LBX1, HPSE, IL24, B4GAT1, UBE2C, DEPP1, BTN3A2, NISCH, CHEK2, ZNF365, DKK1, CCT5, KLHDC10, EPB41L3, JMJD6, VPS39,
SYNE1, COTL1, SIRT1, HEY1, HEY2, CADM1, SLC39A6, SETBP1, RIBC2, PHGDH, HEYL, PABPC1, CLUL1, RNF115, TOX3, DLL1, MRPS28, MRPL13, SETD2, ITSN2, FOXP3, MRPS7, ANGPTL4, LEF1, EVL,
MRPS23, WWOX, DLL4, RMND1, ELP3, FBXW7, TRERF1, PCDHGB6, CMC2, MRPS22, EMSY, GALNT16, ARRDC3, ZSWIM5, LGR6, TRMT11, RIC8A, FKBPL, MRPL9, FTO, DYNC2H1, PALB2, MED28, ADAM33, LIMD2,
SLC2A10, ATG10, BRIP1, L3MBTL3, TMEM25, RSPO3, H2BC12, CTU1, MACIR, RCCD1, ALKBH8, MTDH, ATP6AP1L, LDHAL6B, FOXQ1, LRRC3B, KLHDC7A, FLACC1, METTL6, SPATA18, PPARGC1B, UBLCP1, CD109, RALYL, TAFA4,
FGD5, NOP9, DTX3, NUDT17, APOBEC3A, NSUN6, RNF182, STXBP4, SNX32, H19, ANKRD34A, ZNF404, SLC10A6, CTU2, MALAT1, LINC00671, PLEKHD1, BCAR4, HAPLN4, MIR101-2, MIR10A, MIR10B, MIR126, MIR127, MIR132,
MIR141, MIR145, MIR146A, MIR152, MIR200B, MIR200C, MIR205, MIR206, MIR214, MIR221, MIR222, MIR24-2, MIR29A, MIR301A, MIR342, MIR345, LRRC37A2, MIR31HG, MIR429, MIR489, KANSL1-AS1, MNX1-AS1, NORAD, ZNF667-AS1, OCLN

Score 0.1 to 0.3 (2):
TP63 PRSS46P
